# cellular response to low-density lipoprotein particle stimulus

Organism: Mus musculus
Source: Gene Ontology annotations
Aspect: biological process
Evidence codes: IC inferred by curator; IDA direct assay; IEA electronic annotation; IMP mutant phenotype; ISO sequence orthology

Any process that results in a change in state or activity of a cell (in terms of movement, secretion, enzyme production, gene expression, etc.) as a result of a low-density lipoprotein particle stimulus.

Genes annotated directly (15):
- Npc1 (NPC intracellular cholesterol transporter 1): acts upstream of or within, IDA PMID:10787428
- Mylip (myosin regulatory light chain interacting protein): involved in, IC PMID:19520913
- Srebf2 (sterol regulatory element binding factor 2): involved in, IEA
- Cd9 (CD9 antigen): involved in, IDA PMID:23395392
- Syk (spleen tyrosine kinase): involved in, IDA PMID:23395392
- Ldlr (low density lipoprotein receptor): involved in, IEA; ISO
- Cd81 (CD81 antigen): involved in, IDA PMID:23395392
- Rxra (retinoid X receptor alpha): involved in, IEA; ISO
- Socs5 (suppressor of cytokine signaling 5): involved in, IMP (occurs in blood vessel endothelial cell) PMID:24255059
- Tgfb1 (transforming growth factor, beta 1): involved in, IEA; ISO
- Cd36 (CD36 molecule): involved in, IDA PMID:23395392
- Itgb1 (integrin beta 1 (fibronectin receptor beta)): involved in, IDA PMID:23395392
- Itgb2 (integrin beta 2): involved in, IDA PMID:23395392
- Casr (calcium-sensing receptor): involved in, IEA
- Fcer1g (Fc receptor, IgE, high affinity I, gamma polypeptide): involved in, IDA PMID:23395392

Genes annotated directly: involved in, ISO (5):
- Hmgcs1 (3-hydroxy-3-methylglutaryl-Coenzyme A synthase 1)
- Ces1e (carboxylesterase 1E)
- Pparg (peroxisome proliferator activated receptor gamma)
- Ces1a (carboxylesterase 1A)
- Ces1f (carboxylesterase 1F)

Further genes annotated to more specific terms (13):
Tlr4, Trem2, App, Ticam1, Akt1, Mia3, Cd68, Adtrp, Smpd3, Tlr6, Lpl, Cdh13, Myd88

Identifier: GO:0071404
Parent terms: is a response to lipoprotein particle; is a cellular response to lipoprotein particle stimulus
Child terms with annotated genes: low-density lipoprotein particle mediated signaling (4); cellular response to oxidised low-density lipoprotein particle stimulus (11)
